dynactin binding
Macaca mulatta, Gene Ontology annotations

Binding to a dynactin complex; a large protein complex that activates dynein-based motor activity.

Identifier: GO:0034452
Parent terms: is a cytoskeletal protein binding
Aspect: molecular function
Evidence codes: IBA biological aspect of ancestor; IEA electronic annotation

Genes annotated directly (4):
- BICD1 (BICD cargo adaptor 1): enables, IBA; IEA
- BICD2 (BICD cargo adaptor 2): enables, IEA; IBA
- SNX5 (sorting nexin 5): enables, IBA; IEA
- SNX6 (sorting nexin 6): enables, IEA; IBA

Genes annotated directly: enables, IEA (7):
- BBS4 (Bardet-Biedl syndrome 4)
- F6UKE7
- GSK3B (glycogen synthase kinase 3 beta)
- HOOK3 (hook microtubule tethering protein 3)
- HTT (huntingtin)
- RUFY4 (RUN and FYVE domain containing 4)
- SPTBN5 (spectrin beta, non-erythrocytic 5)
